Organism: Homo sapiens
Source: miEAA, NPInter mature

microRNAs (50):
hsa-miR-887-3p, hsa-miR-3142, hsa-miR-1972, hsa-miR-888-3p, hsa-miR-200a-3p, hsa-miR-4294, hsa-miR-612, hsa-miR-596, hsa-miR-1224-3p, hsa-miR-330-3p, hsa-miR-548h-5p, hsa-miR-3139, hsa-miR-4735-5p, hsa-miR-1307-3p, hsa-miR-616-3p, hsa-miR-219a-1-3p, hsa-miR-3198, hsa-miR-373-3p, hsa-miR-556-3p, hsa-miR-4309, hsa-miR-195-3p, hsa-miR-18a-3p, hsa-miR-432-3p, hsa-miR-944, hsa-miR-2861,
hsa-miR-126-3p, hsa-miR-18b-5p, hsa-miR-28-3p, hsa-miR-9-3p, hsa-miR-3125, hsa-miR-379-3p, hsa-miR-548u, hsa-miR-16-2-3p, hsa-miR-3173-3p, hsa-miR-501-3p, hsa-miR-942-5p, hsa-miR-766-3p, hsa-miR-199a-3p, hsa-miR-141-3p, hsa-miR-508-3p, hsa-miR-3185, hsa-miR-127-3p, hsa-miR-3120-3p, hsa-miR-199b-3p, hsa-miR-545-3p, hsa-miR-1234-3p, hsa-miR-3186-3p, hsa-miR-548w, hsa-miR-146a-3p, hsa-miR-4316

microRNA set: CENPA
